Phenotype: increased duration of mitotic prophase
Species: Schizosaccharomyces pombe
Database: PomBase single-locus phenotype annotations
Description: A cellular process phenotype in which the duration of progression through prophase of mitosis is longer than normal.
Identifier: FYPO:0005683
Synonyms: increased duration of mitotic prophase during vegetative growth; increased duration of mitotic prophase progression; increased duration of prophase during mitotic cell cycle; prolonged mitotic prophase
Parent terms: is a increased duration of mitotic cell cycle phase; is a abnormal cellular process during vegetative growth

Genes whose perturbation gives this phenotype (2):
- atb2 (tubulin alpha 2): atb2-983 (amino_acid_mutation, Not assayed or wild type, cell growth assay) PMID:16394105
- cbf11 (DNA-binding transcription factor, CBF1/Su(H)/LAG-1 family Cbf11): cbf11delta (deletion, microscopy) PMID:38780300
